Gene list: PMC10123531-NIHMS1874945-supplement-Table S3.xlsx-DAY1 SOX17 peaks-Gene Name SOX17
Species: Homo sapiens
Database: Enrichr library Rummagene transcription factors
Study: PMC10123531
Set type: gene sets mined from supplementary tables of open-access papers
Resource: https://rummagene.com/

Genes (537):
CST6, CFAP410, LYRM9, CYP3A5, DSCAML1, RAB11FIP2, FAM174B, PDE9A, ASS1, VAMP8, APP, USP2, LYST, DMRTB1, TOB1, ZDHHC17, KAZN, HS6ST1, ADAMTS16, MESP1, RUNX1T1, COL13A1, TENM3, RPH3A, GLS,
PEDS1, DGAT2, LEKR1, SMCO1, SLC35F4, AMOTL2, IL36R, LRIG3, ANK2, WLS, MPRIP, SARAF, TCF7, DACT2, ETV6, ZNF277, HMGN1, CUEDC1, COMMD7, NODAL, TAL2, ADGRL1, TGM4, SURF6, GSDMC,
UACA, POP5, LCORL, CDH22, GRIK3, OCM, GRIK4, GRIN2B, INSM1, ADAMTSL1, SKOR1, SMARCD3, DAAM1, TLE1, FOXC1, GPER1, MX2, PLAUR, CCDC88C, TTYH3, ACTR2, FGF19, SP8, ALX1, BTBD3,
CUX1, PAX7, SLC30A8, CLDN9, PSG9, TMEM87B, PSG8, CLINT1, MRC2, NKD2, LINGO1, ZFHX3, FBLN1, PRDX5, PRKCB, OR10AD1, KCNJ6, JAKMIP1, ENPEP, PSG6, VRTN, IL20RB, AAGAB, NKD1, UBP1,
ACO1, RASEF, EOGT, RAP1GAP, SMIM24, LY9, EEF1A1, EPC2, BMPER, ZBTB10, CHRNB4, TAF7, OCSTAMP, LHFPL6, ALDH3A2, MIXL1, LRRC2, ATP4B, ZNF136, GRIP1, GIMAP5, AJAP1, EEF1AKMT1, TUT7, STX18,
TRIM71, GBX2, PXN, TCF4, PLXND1, BCAT1, CBY2, CHST11, HTR2A, CDCA2, PEDS1-UBE2V1, B3GALT5, EFNB1, SLC16A5, ROBO3, LMX1B, IFNG, WNT3, GSTO1, ZNF608, CDA, AXDND1, CDH18, EOMES, PSG7,
PACSIN1, AKT3, LMNB1, PTER, OCM2, PINK1, GAS2L1, ROBO1, OR2A7, CNGA3, ROR2, NR6A1, LMAN1, FGFR3, RHOB, SIX3, URM1, MBL2, ACVR2A, ZNF423, ZFP36L2, NRSN1, S1PR3, GCNT1, OSMR,
HS3ST4, CCDC3, MINAR2, ZNRF4, METTL24, CEL, NEK7, TARS1, ZFP64, MX1, ALK, ATP1A4, CLXN, GPATCH2L, BOLA3, HES7, CER1, NOS1, TGOLN2, CNTNAP4, CPN1, SLC22A16, TEX51, TLE6, TMTC1,
WDR27, CLEC3A, PROKR1, MAP2, CEP164, MCC, PTPRR, SREK1IP1, SERPINI2, LGALS3, LCOR, DDX3X, ATP7B, SEC23IP, CNTN4, ZNF853, CCND3, TNR, TPO, DICER1, SS18, CD59, FIBIN, RAB17, TCF7L1,
SAE1, SPRING1, MEIS3P1, PLEKHG6, LGALS12, EPC1, GRM4, ACTN4, ATOH1, MIOX, SFXN4, TMEM200B, CTNND1, ZBTB38, DDIT4, SH2B3, SPRED2, SPSB4, KIF2A, MRPL32, NEUROG3, ENPP1, EEF1A1P5, FUT9, VPS51,
CCDC177, SLC6A15, FZD8, MRO, FGF18, ZNF518B, HES1, CACHD1, FAM222A, FGF17, SYT6, ACVR1C, PDE4D, PDK1, ETS2, STX8, FRMD4A, ZNF532, TNIK, DERL1, MESP2, TENM2, SH3PXD2A, MSX1, CDC50B,
SPTBN1, ASAP2, TUBA1C, TNFRSF9, RPS4X, ERCC4, GATA6, RRAGC, MEIS3P2, EPHA2, PACSIN2, TRAPPC11, RAI1, COX11, SLC2A3, NUP35, SIPA1L3, CXCL12, KCTD15, NFU1, SPATA22, HDGF, GFPT2, CCNG2, EPS8,
SPRY2, PSG1, MAFB, ZNF124, TANK, INCENP, PPP1R37, PRMT8, ANKRD6, RANBP17, MEGF9, MAF, LBX2, DNAAF6, PPP1R16A, FAT3, KCNK9, ANXA13, TBL1XR1, FAF1, DNAJB2, PDE2A, PKM, CDKL3, CDH2,
NDUFV2, MYSM1, H3-5, CCDC92, SP5, SLC14A1, TFAP2A, PITX2, PTPRG, OR2A4, CD99L2, AMOTL1, ID3, SLC6A6, LDB2, HSPB3, AKAP10, CDK20, ABHD11, GNPDA2, IL17RD, FOXB1, SPATA19, PFDN4, MRM1,
TNS4, RHBDL3, ZSWIM4, TMEM37, EXT1, TLE3, LHFPL2, BCL11A, STPG4, NSMCE3, PMAIP1, GLT1D1, MEAK7, ZNF670, MBNL1, TREH, ATG10, FSCN1, ZNF169, SHB, RPS14, ADRA2C, TAS2R1, ICOS, CCND2,
ADARB1, MYOF, CWF19L2, GREB1L, MEIS3, SOX17, FKBP1C, TFG, SLAMF1, FAM167A, HOXB13, CCT6B, CALB1, AGO2, TLR5, CUL4A, SDK2, PSG3, CBX3, BARHL2, PRDM14, OTX2, GPR3, MSX2, AGPAT3,
NTN1, NBAS, NEUROG1, PPP2R2A, MRPS10, TRIM32, PLAAT5, KMT5B, CSF1R, GCLC, STRIP2, SMARCA2, FH, HABP2, PSG4, KIFAP3, CEACAM5, MYO10, CCL26, CCR7, FMN1, CYP3A43, SMYD2, MRPS23, DENR,
RBFOX1, HSF2, XKR9, TMEM158, ZIC3, AFF1, VANGL1, CCDC97, FOXO6, C8B, GSC, MGST1, PLXNA2, TMEM132D, IFITM3, CRYGB, NKAIN2, EVX1, BLOC1S6, ADAMTS3, CEACAM1, PMEPA1, CCZ1, IFITM2, PREX1,
LEFTY2, FAM120B, GPR39, HNRNPD, PRPF40B, YTHDC2, SERPIND1, DYNC1LI1, SLC20A2, KDM4C, CXXC5, CNOT6, BDKRB1, FOXO3, GAB1, COL5A2, CEACAM6, KICS2, TESPA1, GALNT17, NHSL3, DLG2, GCKR, ST6GAL2, CDIN1,
TBX3, PLPP7, MPZL1, MTURN, RYBP, FRAT2, XPNPEP1, SLC2A14, SIPA1L2, MTRES1, BASP1, SPACA9, CBR4, TMCC1, SAMD11, CADPS, RIN2, NRIP1, JUND, PLAGL1, LIMCH1, GLI3, RNF112, GPRIN3, DUSP26,
CTBP2, LIFR, HAS3, REG3G, NDRG2, NOVA1, SMAD7, MSL1, BPIFB2, SCAPER, GATA4, SNX16, CPNE8, TP53TG5, DYRK1A, CEACAM7, CAST, CCZ1B, SMARCA5, DCLRE1C, NFASC, C6, MAN1C1, FKBP1A, ATP5PD,
LZTS1, ZC3H12C, KIAA0825, H3-3A, NTMT2, ITPRIPL2, NCAM1, KMT2A, AMN, EGFLAM, IL4R, FGD6
